microRNA set: ERBB signaling pathway (GO:0038127)
Species: Homo sapiens
Database: miEAA, GO Annotations indirect mature

microRNAs (202):
hsa-miR-122-5p, hsa-miR-544b, hsa-miR-181a-5p, hsa-miR-199a-3p, hsa-miR-3157-5p, hsa-miR-301b-3p, hsa-miR-4324, hsa-miR-548ah-5p, hsa-miR-7110-3p, hsa-miR-6810-5p, hsa-miR-4420, hsa-miR-5590-3p, hsa-miR-1255b-5p, hsa-miR-573, hsa-miR-454-3p, hsa-miR-125a-3p, hsa-miR-4252, hsa-miR-548t-3p, hsa-miR-4438, hsa-miR-4795-5p, hsa-miR-4430, hsa-miR-550a-3p, hsa-miR-130b-3p, hsa-miR-4685-3p, hsa-miR-6769b-3p,
hsa-miR-4279, hsa-miR-28-5p, hsa-miR-4692, hsa-miR-668-3p, hsa-miR-1268a, hsa-miR-6773-3p, hsa-miR-130a-3p, hsa-miR-197-3p, hsa-miR-4271, hsa-miR-454-5p, hsa-miR-6829-3p, hsa-miR-6791-3p, hsa-miR-6875-3p, hsa-miR-6826-5p, hsa-miR-130b-5p, hsa-miR-4796-3p, hsa-miR-4667-3p, hsa-miR-185-3p, hsa-miR-6512-3p, hsa-miR-4301, hsa-miR-6088, hsa-miR-7973, hsa-miR-3652, hsa-miR-6849-3p, hsa-miR-4261,
hsa-miR-6888-5p, hsa-miR-196a-5p, hsa-miR-4695-3p, hsa-miR-19b-3p, hsa-miR-6870-3p, hsa-miR-4286, hsa-miR-6734-3p, hsa-miR-4253, hsa-miR-6808-3p, hsa-miR-23a-3p, hsa-miR-548ac, hsa-miR-769-5p, hsa-miR-4691-5p, hsa-miR-3150a-3p, hsa-miR-3135b, hsa-miR-4768-3p, hsa-miR-1470, hsa-let-7b-5p, hsa-miR-3183, hsa-miR-1244, hsa-miR-378a-3p, hsa-miR-6894-5p, hsa-miR-4708-5p, hsa-miR-450a-2-3p, hsa-miR-129-5p,
hsa-miR-4287, hsa-miR-451a, hsa-miR-5693, hsa-miR-585-3p, hsa-miR-6763-5p, hsa-miR-371b-3p, hsa-miR-548ap-3p, hsa-miR-4703-3p, hsa-miR-181b-3p, hsa-miR-3614-3p, hsa-miR-4643, hsa-miR-3609, hsa-miR-6720-5p, hsa-miR-548h-3p, hsa-miR-6858-5p, hsa-miR-20a-5p, hsa-miR-6831-5p, hsa-miR-513a-5p, hsa-miR-487a-3p, hsa-miR-3666, hsa-miR-3927-5p, hsa-miR-6789-3p, hsa-miR-329-3p, hsa-miR-7111-3p, hsa-miR-5190,
hsa-miR-9-3p, hsa-miR-196b-5p, hsa-miR-4638-5p, hsa-miR-132-3p, hsa-miR-5000-5p, hsa-miR-449b-3p, hsa-miR-4639-3p, hsa-miR-584-5p, hsa-miR-499a-3p, hsa-miR-5003-5p, hsa-miR-93-5p, hsa-miR-30a-5p, hsa-miR-3936, hsa-miR-4691-3p, hsa-miR-4433a-3p, hsa-miR-6857-5p, hsa-miR-193b-3p, hsa-miR-4675, hsa-miR-519a-3p, hsa-miR-6846-3p, hsa-miR-1255a, hsa-miR-6867-3p, hsa-miR-20b-5p, hsa-miR-2110, hsa-miR-6777-3p,
hsa-miR-320a-3p, hsa-miR-1307-3p, hsa-miR-6862-5p, hsa-miR-6729-3p, hsa-miR-6817-3p, hsa-miR-548d-3p, hsa-miR-4295, hsa-miR-6883-3p, hsa-miR-4770, hsa-miR-124-3p, hsa-miR-519b-3p, hsa-miR-216b-5p, hsa-miR-1268b, hsa-miR-5581-5p, hsa-miR-106b-5p, hsa-miR-6499-3p, hsa-miR-942-5p, hsa-miR-106a-5p, hsa-miR-218-5p, hsa-miR-92b-3p, hsa-miR-6873-3p, hsa-miR-4514, hsa-miR-143-3p, hsa-miR-17-5p, hsa-miR-301a-3p,
hsa-miR-3150b-3p, hsa-miR-489-3p, hsa-miR-766-3p, hsa-miR-335-5p, hsa-miR-3157-3p, hsa-miR-4689, hsa-miR-3927-3p, hsa-miR-3605-5p, hsa-miR-4469, hsa-miR-3616-5p, hsa-miR-6845-3p, hsa-miR-6793-3p, hsa-miR-181b-2-3p, hsa-miR-214-3p, hsa-miR-5698, hsa-miR-18b-3p, hsa-miR-183-5p, hsa-miR-4741, hsa-miR-6869-5p, hsa-miR-154-3p, hsa-miR-143-5p, hsa-miR-504-3p, hsa-miR-660-3p, hsa-miR-6813-5p, hsa-miR-548bb-3p,
hsa-miR-6859-3p, hsa-miR-4723-3p, hsa-miR-519d-3p, hsa-miR-548aa, hsa-miR-499b-3p, hsa-miR-4784, hsa-miR-6780b-5p, hsa-miR-6853-5p, hsa-miR-6741-3p, hsa-miR-6085, hsa-miR-4761-3p, hsa-miR-6786-3p, hsa-miR-6792-3p, hsa-miR-4659b-3p, hsa-miR-15b-5p, hsa-miR-494-3p, hsa-miR-519c-3p, hsa-miR-498-5p, hsa-miR-142-5p, hsa-miR-19a-3p, hsa-miR-4659a-3p, hsa-miR-548z, hsa-miR-7113-3p, hsa-miR-4297, hsa-miR-1200,
hsa-miR-526b-3p, hsa-miR-4725-3p
